Organism: Homo sapiens
Source: miEAA, GO Annotations indirect mature

microRNAs (1):
- hsa-miR-335-5p

microRNA set: 17-hydroxyprogesterone 21-hydroxylase activity (GO:0103069)
